az mlm p <.01+ WES
Homo sapiens, Enrichr library Enrichr Users Contributed Lists 2020

Set type: gene lists contributed by users
Resource: https://maayanlab.cloud/Enrichr

Genes (532):
RELA, MYOD1, RNF213, OTOGL, SERPINA12, FKBP6, ZNF483, CYP4A11, LRRC61, KCNK3, PPARGC1B, CRB1, CEP44, DPY19L2, NSF, COPB1, ILKAP, PAM16, DNPEP, KLRG2, USP43, SCN4A, GPR31, CMTM2, LYZL1,
SPSB2, SRSF3, KY, EEF2K, BRPF1, ARHGAP27, ACTR1A, PLB1, MALSU1, LRTM2, WNT3, HINFP, CIDEA, NEUROD6, TCTN2, NMI, DNAJC25-GNG10, OR5H8, MTMR14, IL17RE, CD247, GH1, EXD2, RAD21, IFT57,
NCAN, IPPK, LAIR2, HSPA1L, TGFB2, ZBTB48, TMEM79, GPR6, LAIR1, EXOC6B, DLG1, DCLK2, RBP1, QRICH2, HSPA1A, SLC9A8, CFHR1, NQO1, ASRGL1, NSUN2, CMTM4, PRSS22, RPL13, CHRNE, ITGAL,
FOXJ1, KLF12, LILRA1, PREX1, SGPL1, KLRC4, OR51I2, TNC, MORF4L1, GNB3, RNF114, DIP2C, DPYSL5, FBXL15, CORO7, LILRA2, RYBP, MICA, TIE1, SLC35F6, EIF1, ARL5A, MIR802, MIR34A, SNAI1,
SCN11A, SPATA16, PDAP1, PPP1R1A, CTSH, OPRM1, CYP4A22, KLRC4-KLRK1, OR5K4, CCZ1B, EFEMP1, APCS, ASB13, TFDP1, VCP, TFDP3, DPAGT1, WDR88, SCGB1A1, GP1BA, CDH2, LILRA5, ARHGEF28, STOML2, ZMYND11,
CPNE9, HAP1, NT5DC2, ZG16B, PDE6A, SPRTN, CA6, TANK, QRSL1, CDCA3, ESR1, CEP164, CTNND2, TTC23L, RIT2, PEAK1, SNX31, NECAB1, TPI1, HLCS, GLYCAM1, TRAPPC8, KAZN, NUDT1, SFMBT1,
RTL1, MFSD12, ANKMY1, MIR433, IL17RC, STAB2, CKLF, SBF2, SWT1, FDXACB1, THAP3, SRSF9, MEG8, NKX1-2, VASN, UBQLNL, CTCFL, CADPS2, GK5, ABCG4, HMBS, ZNF688, ECM2, SETBP1, OR8B2,
PRRT3, DBNDD2, PPP2R1B, CEP70, SLC15A5, SLC25A21, SIPA1, CSHL1, TNFAIP6, BRIX1, PXT1, GUCY1A2, DHFR2, WFDC2, PTGR1, ILK, DNAH17, CUEDC2, MED8, STAM2, SLC16A6, KLHL21, FZD7, NCKAP1, RASA2,
EXOC7, SZT2, OR10J5, OR51I1, USP5, MIR665, ADRB2, HOXB2, ACTN2, ASPN, SERPINA9, RFT1, OCM, MRPS2, LSM2, COX10, SHC3, KCNJ16, ENTHD1, FRZB, OR5H2, AGTPBP1, HYI, PTCD1, ACCS,
SIM2, KANSL1L, DHFR, CLSTN2, ABCG2, RESP18, RHEB, PLCZ1, GSC, RASGRP3, KDM4C, DPYD, BUD31, SLC35D4, NSUN5, POP5, NSD1, TNFRSF10D, PRSS30P, MCMDC2, RPE, CFHR2, PIGT, PCBD1, PDE4DIP,
GATC, OR52W1, SSR3, HMG20A, ZZEF1, TMEM252, ZAR1L, NHLH2, NFKB2, HAPLN4, GPNMB, ESCO1, TRIM50, PRSS33, TP53I11, CAPN13, VPS41, BNIP1, LYZL2, PAPOLG, PLK4, WNT2, CBR3, GSN, ATP4B,
TNFRSF10A, TNFRSF17, SPR, DNAJB4, UBQLN3, RAPGEF5, SEMA5A, PIK3C2G, MYOZ3, TMEM98, PFDN2, ZFP90, PTPRN, ADAT1, RFXANK, WDR1, CCR6, PSMD14, AHNAK, ARID4A, CALML3, SYNE1, RNF157, TRMT1L, PER2,
ARHGEF18, CCDC68, HLA-DRA, COL6A1, CNOT6L, CBFA2T3, OR8B4, KLRK1, ATG16L2, MIR432, SLC25A11, YWHAH, NEXN, RNF167, FUBP1, FANCG, KRT7, SNX13, LILRB1, CENPA, DGKB, DEDD, ARSB, PARP12, SLC2A7,
NXPH4, SDC2, KRT81, PDCD6, POLR3E, PCDH17, CADM1, GLIS2, DNAJC11, HSD17B7, HMG20B, CRYAB, AGTR1, TRIAP1, NTRK2, NOL9, LUC7L2, CRYBB1, NR2C2AP, SEL1L3, KAT5, PRKAB1, NKX2-5, ARPC1A, MIR770,
LILRA3, NUP98, SPG7, RAMP3, COX6A1, PEX11G, CD200, NRXN3, CFTR, KLRC1, SHMT2, NIT1, SRD5A1, FEZF1, AGBL4, ACCSL, KLHDC9, KCNAB1, RPS10, OR5H15, GRK1, TFB2M, FAT3, NUDT3, GAST,
CMTM1, MLEC, ANKRD34B, ADAM11, MEG3, SUGP1, TNFRSF10B, CPNE7, GSPT1, CENPP, UGCG, GPR157, MPL, CDC20, TSPAN3, LILRA4, RABGGTA, SORBS1, BICD2, CSH1, CFHR4, FAIM, NOX4, ZNF454, TRIP6,
COXFA4L2, KRT40, NXPE4, CCZ1, SLC2A5, LILRA6, CYTH3, SNX8, TBXA2R, NEK7, CD38, LRP3, EIF3E, TM6SF2, ZBTB41, C1QC, BOC, SIK2, EMC3, MIR128-1, ADIPOR2, PRSS41, ZNF354B, MIR136, PHF13,
GLI2, OR8B3, SRD5A3, ANXA1, DPY19L2P2, ARMC1, ELOVL1, TMEM229B, GH2, SERPINA1, FANCD2, SLC2A9, MIR217, HLA-DQB1, ERBB4, TFG, MIR337, ACSS3, MAPK10, LILRB2, COQ5, RARRES2, HOXB1, SQLE, MIR146B,
PRSS21, ARPC1B, NSUN5P2, IL12RB2, DDX46, IL9, ZNF582, OR8B8, ALG9, PSMA3, HES6, OCM2, PIGO, ASPM, CA12, ZNF764, CFH, TGM6, STIM2, KLRD1, RNF145, HIGD1B, LILRB5, OR52D1, MICB,
CACTIN, ZFP2, SLC5A9, ALDH6A1, HYOU1, TAS1R1, GAS7, JUP, CD79B, SLC7A10, ZNF768, CAPZA3, DYNLL1, C2CD2L, FZR1, SPATA2, TMEM247, DNAJC25, MIR127, HLA-DQB2, NEFL, SYNDIG1L, OR5H1, TPM1, KCTD20,
TK2, TJP2, RXFP2, SERPINA11, CSH2, MIR493, GPR162, GIPC3, CRELD1, PIK3CB, CNTNAP5, MAP3K11, MIR431, VPS11, DPY19L2P1, RPEL1, COXFA4, TNFRSF10C, RTP1, PRPSAP1, PDPR, BBS9, MPO, CFHR3, RNF10,
GAPT, PSD, AMBN, CMTM3, RAB27B, BEGAIN, HSPB2
